Organism: Macaca mulatta
Source: Gene Ontology annotations
Aspect: molecular function
Evidence codes: IEA electronic annotation

Genes annotated directly (1):
- XRCC4 (X-ray repair cross complementing 4): enables, IEA

GO term: FHA domain binding
Binding to a FHA domain of a protein. The FHA domain is a phosphopeptide recognition domain found in many regulatory proteins, and consists of approximately 80-100 amino acid residues folded into an 11-stranded beta sandwich.
Identifier: GO:0070975
Synonyms: Forkhead-associated domain binding
Parent terms: is a protein domain specific binding
